# dystonia

Organism: Homo sapiens
Source: Harmonizome dataset DISEASES Curated Gene-Disease Association Evidence Scores
Set type: disease
Association: gene-disease associations by integrating evidence from manual literature curation
Measurement: association by literature curation

Genes (21):
- GCH1 (GTP cyclohydrolase 1)
- SPR (sepiapterin reductase)
- THAP1 (THAP domain containing 1)
- PRKRA (protein activator of interferon induced protein kinase EIF2AK2)
- SGCE (sarcoglycan epsilon)
- CIZ1 (CDKN1A interacting zinc finger protein 1)
- PNKD (PNKD metallo-beta-lactamase domain containing)
- PRRT2 (proline rich transmembrane protein 2)
- GNAL (G protein subunit alpha L)
- BCAP31 (B cell receptor associated protein 31)
- TOR1A (torsin family 1 member A)
- SLC6A3 (solute carrier family 6 member 3)
- SLC2A1 (solute carrier family 2 member 1)
- ANO3 (anoctamin 3)
- PLA2G6 (phospholipase A2 group VI)
- TH (tyrosine hydroxylase)
- TAF1 (TATA-box binding protein associated factor 1)
- ACTB (actin beta)
- ATP1A3 (ATPase Na+/K+ transporting subunit alpha 3)
- DRD2 (dopamine receptor D2)
- DRD5 (dopamine receptor D5)
